Gene set: MP_INCREASED_SUSCEPTIBILITY_TO_ENDOTOXIN_SHOCK
Species: Mus musculus
Database: MSigDB 2026.2.Mm, Mammalian Phenotype Ontology
Description: more than the expected early reaction of the microcirculation to endotoxins such as LPS, characterized by movement of fluid and leukocytes from the blood into extravascular tissues and often resulting in death
Exact source: MP:0008735

Members (81):
- Arrb2 (arrestin, beta 2)
- Ash1l (ASH1 like histone lysine methyltransferase)
- Atf2 (activating transcription factor 2)
- Bcr (BCR activator of RhoGEF and GTPase)
- C1qtnf4 (C1q and tumor necrosis factor related protein 4)
- C3ar1 (complement component 3a receptor 1)
- Casp12 (caspase 12)
- Cd96 (CD96 antigen)
- Cfhr1 (complement factor H-related 1)
- Cmklr1 (chemerin chemokine-like receptor 1)
- Dusp1 (dual specificity phosphatase 1)
- Dusp11 (dual specificity phosphatase 11 (RNA/RNP complex 1-interacting))
- Fes (Fes proto-oncogene, tyrosine kinase)
- Fos (Fos proto-oncogene, AP-1 transcription factor subunit)
- Gfi1 (growth factor independent 1 transcription repressor)
- Gpr108 (G protein-coupled receptor 108)
- Hnrnpd (heterogeneous nuclear ribonucleoprotein D)
- Hspa12a (heat shock protein family A (Hsp70) member 12A)
- Il10 (interleukin 10)
- Il1rn (interleukin 1 receptor antagonist)
- Il22 (interleukin 22)
- Il6st (interleukin 6 signal transducer)
- Irak3 (interleukin-1 receptor-associated kinase 3)
- Jund (jun D proto-oncogene, AP-1 transcription factor subunit)
- Kcnj8 (potassium inwardly-rectifying channel, subfamily J, member 8)
- Lacc1 (laccase domain containing 1)
- Lat2 (linker for activation of T cells family, member 2)
- Lcn10 (lipocalin 10)
- Lep (leptin)
- Lepr (leptin receptor)
- Lgals3bp (lectin, galactoside-binding, soluble, 3 binding protein)
- Lif (leukemia inhibitory factor)
- Marchf2 (membrane associated ring-CH-type finger 2)
- Mefv (Mediterranean fever)
- Mertk (MER proto-oncogene tyrosine kinase)
- Metrnl (meteorin, glial cell differentiation regulator-like)
- Mir146 (microRNA 146)
- Mir149 (microRNA 149)
- Mst1r (macrophage stimulating 1 receptor (c-met-related tyrosine kinase))
- Mvk (mevalonate kinase)
- Ncoa3 (nuclear receptor coactivator 3)
- Nfkbid (nuclear factor of kappa light polypeptide gene enhancer in B cells inhibitor, delta)
- Nlrc3 (NLR family, CARD domain containing 3)
- Nlrx1 (NLR family member X1)
- Nr4a1 (nuclear receptor subfamily 4, group A, member 1)
- Otc (ornithine transcarbamylase)
- Otud1 (OTU domain containing 1)
- Parg (poly (ADP-ribose) glycohydrolase)
- Pcsk1 (proprotein convertase subtilisin/kexin type 1)
- Pias1 (protein inhibitor of activated STAT 1)
- Pilra (paired immunoglobin-like type 2 receptor alpha)
- Procr (protein C receptor, endothelial)
- Ptgs1 (prostaglandin-endoperoxide synthase 1)
- Ptgs2 (prostaglandin-endoperoxide synthase 2)
- Rab26 (RAB26, member RAS oncogene family)
- Rcan1 (regulator of calcineurin 1)
- Rhbdd1 (rhomboid domain containing 1)
- Sectm1a (secreted and transmembrane 1A)
- Serpina6 (serine (or cysteine) peptidase inhibitor, clade A, member 6)
- Sigirr (single immunoglobulin and toll-interleukin 1 receptor (TIR) domain)
- Slc2a6 (solute carrier family 2 (facilitated glucose transporter), member 6)
- Slc37a2 (solute carrier family 37 (glycerol-3-phosphate transporter), member 2)
- Slpi (secretory leukocyte peptidase inhibitor)
- Smpdl3b (sphingomyelin phosphodiesterase, acid-like 3B)
- Srxn1 (sulfiredoxin 1 homolog (S. cerevisiae))
- Stat3 (signal transducer and activator of transcription 3)
- Tbk1 (TANK-binding kinase 1)
- Thbd (thrombomodulin)
- Tia1 (cytotoxic granule-associated RNA binding protein 1)
- Tmem106a (transmembrane protein 106A)
- Tnf (tumor necrosis factor)
- Tnfaip8l2 (tumor necrosis factor, alpha-induced protein 8-like 2)
- Tnfrsf1a (tumor necrosis factor receptor superfamily, member 1a)
- Trafd1 (TRAF type zinc finger domain containing 1)
- Trem2 (triggering receptor expressed on myeloid cells 2)
- Treml1 (triggering receptor expressed on myeloid cells-like 1)
- Trim8 (tripartite motif-containing 8)
- Ttc39aos1 (Ttc39a opposite strand RNA 1)
- U90926 (cDNA sequence U90926)
- Usp18 (ubiquitin specific peptidase 18)
- Zdhhc12 (zinc finger, DHHC domain containing 12)
